# HDAC-IN-51

Organism: Homo sapiens
Source: Probes & Drugs

Targets (5):
- HDAC10 (histone deacetylase 10): biochemical pActivity 6.5
- HDAC2 (histone deacetylase 2): biochemical pActivity 6.37
- HDAC11 (histone deacetylase 11): biochemical pActivity 4.07
- HDAC3 (histone deacetylase 3): biochemical pActivity 6.29
- HDAC1 (histone deacetylase 1): biochemical pActivity 6.45
